positive regulation of developmental process (GO:0051094)
Mus musculus, miEAA, GO Annotations indirect mature

microRNAs (21):
- mmu-miR-466d-3p
- mmu-miR-466a-3p
- mmu-miR-320-3p
- mmu-miR-466n-3p
- mmu-miR-466f-3p
- mmu-miR-466o-3p
- mmu-miR-669m-3p
- mmu-miR-425-5p
- mmu-miR-466e-3p
- mmu-miR-466i-3p
- mmu-miR-362-3p
- mmu-miR-329-3p
- mmu-miR-23a-3p
- mmu-miR-30e-5p
- mmu-miR-467g
- mmu-miR-27a-3p
- mmu-miR-466m-3p
- mmu-miR-144-3p
- mmu-miR-467a-5p
- mmu-miR-297b-3p
- mmu-miR-9-5p
